TLE3 (TLE family member 3, transcriptional corepressor)
Homo sapiens, TFLink, small-scale evidence

Targets (1):
- RUNX1 (RUNX family transcription factor 1): chromatin immunoprecipitation assay, inferred by curator [GTRD, TRRUST]; PMID 19403666, 29087512, 27924024
